# LINC01597

Organism: Homo sapiens
Source: Enrichr library lncHUB lncRNA Co-Expression
Set type: genes whose expression correlates most with the named gene across public RNA-seq samples
Resource: https://amp.pharm.mssm.edu/lnchub/

Genes (100):
ACVR1B ADAMTS9 ADGRL1 AKAP8L ATN1 ATP11A ATXN7L2 BTBD9 CATSPERT CCDC181 CCNJL CDKL2 CENATAC CFAP221 CILP2 CIT CLK2 CRTC1 DNMT3A DOK4 DZIP1 EMX2 FAM171A2 FAM90A1 FIGNL2
GGT7 GGTLC1 GIGYF1 GPC4 HIF3A HMGN3 HOXA3 HOXD1 IFT172 IL17RD INPPL1 ITM2C KCNK5 L3MBTL1 LPCAT1 LUC7L LZTS3 MAP1S MAP3K12 MEST MSANTD2 NAPSA NCKAP5L NOL4L NPHP1
NYNRIN PBX2 PLAG1 PLCH1 PRKAB1 PRR3 PRSS35 REC8 RFX1 RPAIN SAPCD1 SCGB3A2 SCX SFTA2 SFTPB SHISA3 SLC34A2 SOX12 SPRY2 SPRY4 SRSF12 SSBP4 STK33 STK36 SUPT7L
TBKBP1 TIA1 TIGD1 TRIL TRO TSC2 TSPAN3 VPS37D WSB1 XAGE1A XKRX ZBTB46 ZCCHC3 ZFHX2 ZFTA ZKSCAN7 ZKSCAN8 ZMYM3 ZNF334 ZNF362 ZNF391 ZNF454 ZNF512 ZNF529 ZNF738
